Organism: Mus musculus
Source: MSigDB 2026.2.Mm, GO biological process

Members (86):
Abra, Sos1, Fxr1, Hras, Robo1, Tgm2, Picalm, F2rl1, F11r, Arhgef10, Cdon, Kitl, Mcf2l, Csnk1a1, Reln, Nrg1, Fnta, Map2k1, Rasgrp1, Notch2, Mmd2, Akap13, Mapre2, Pik3cb, Pik3cg,
Arhgef5, Ngf, Frmd7, Pdgfrb, Crk, Rasgef1a, Dynlt1b, Itpkb, Gpr55, Crkl, Dock2, Dok7, Sos2, Cdkl5, Rasgrf1, Igf1, Ccl19, Gpr4, Map4k4, Adgrg1, Tns3, Adcyap1r1, Fgf10, Plxnb1, Lpar1,
Ntrk1, Epo, Arhgef3, Wnt5a, Agrn, Lrp4, Dgki, Arhgef15, Lpar2, Sema4d, Bnip2, Synpo2l, Notch1, Arrb1, Lama1, Ccr7, Erbb2, Shoc2, Rtn4, Rtn4r, Apoa1, Src, Ngfr, Stk19, Camk2d,
Csf1, Col3a1, Net1, Fermt2, Auts2, Kras, Musk, F2r, Itgav, Dag1, Prag1

Gene set: GOBP_POSITIVE_REGULATION_OF_SMALL_GTPASE_MEDIATED_SIGNAL_TRANSDUCTION
positive regulation of small GTPase mediated signal transduction
Exact source: GO:0051057
